UDP-D-xylose biosynthetic process (GO:0033320)
Homo sapiens, miEAA, GO Annotations indirect mature

microRNAs (7):
hsa-miR-106b-5p, hsa-miR-17-5p, hsa-miR-20a-5p, hsa-miR-20b-5p, hsa-miR-375-3p, hsa-miR-519d-3p, hsa-miR-93-5p
